Gene list: mmu-miR-490-5p
Species: Mus musculus
Database: Enrichr library TargetScan microRNA 2017
Set type: predicted targets of a microRNA
Resource: http://www.targetscan.org/

Genes (1924):
Hnrnpk, Slc44a5, Atp4b, Tent5c, Stx3, Ndn, Kank2, Bltp3a, Snx10, Rybp, Erg, Cxadr, Smarcc1, Grk3, Cyp24a1, Slmap, Tuba1b, Htr2c, FPGT-TNNI3K, Tacr1, Klhdc7a, Shc3, Zdhhc16, Rab5b, Tmtc1,
Tmem108, Gpr61, St8sia4, DNAJC25-GNG10, Ccdc85c, Tox, Wdhd1, Fam167a, Zfyve9, Fgf14, Grhl2, Sike1, Slc6a3, Pag1, Dgat2, Tspan17, Vgll4, Trim27, Enpp4, Upk1b, Adgrl4, Nr2f2, KIAA0368, Fgf12, Lrsam1,
Ero1b, C16ORF52, Slc5a9, C1ORF56, Arih2, C1qtnf7, CCDC169-SOHLH2, Tor2a, Tmem250, Dusp6, Kcnh8, Rgs13, Apba1, Crmp1, Fabp4, Adgrf5, Rnf187, Kif1b, Chn2, Mgat3, Rnf121, ZNF275, Frmpd4, ISY1-RAB43, Rreb1,
Slc38a1, Ide, Cramp1, Paxbp1, Rfx5, Cybrd1, Ogdhl, Eif5, Tacr3, Nlrp1a, Gpr83, Sgms2, Kcnip2, Pcnx4, Hif1an, Cnot8, Atp1b1, Ebag9, Tagln2, Afdn, B3gat1, Megf11, Dmkn, Tra2b, Hint3,
Rnf8, Larp6, Fundc2, Fchsd2, Pdcd7, Rsu1, Tanc1, Dedd2, Galnt7, Stx6, Loxhd1, Cdkl2, Nt5dc3, Ppargc1a, Ankib1, Trappc13, Vapb, Gpr65, Rad50, Ubash3b, Zmym4, Septin3, Omg, Ttc22, C7ORF26,
Rgs7bp, Txnrd3, Ablim1, F13a1, Slc30a3, Rcsd1, Plat, Tmem64, Slc41a3, Perp, Ppm1b, Atxn7, Cbln3, Marchf1, Purb, Scn1a, Cacna2d2, C4ORF19, Stum, Gmeb2, Cct2, Piezo2, Ppif, Csk, Ttc7b,
Rab3b, Tmed3, Pou2f1, Pabir2, Ykt6, Hook3, Abhd4, Pmp22, Cbfa2t3, Ikzf1, Creb5, Mindy2, Rtkn2, Akain1, Rasgrp3, Slc25a27, Plcl1, Chrd, Pcbp3, Hbp1, Yipf6, Prss38, Ice2, Med29, Col6a6,
Ppargc1b, Samd5, Pcdh11x, Usp12, Sstr1, Fgd4, Plaur, Megf6, ZNF764, Tcf20, Sh3pxd2b, Efna5, Cyld, Pak4, Spry3, Pate4, Tet3, C5ORF24, Rrp1b, Setd7, Tmco1, Adamts5, Adamts1, Magea4, Itprid2, Oxtr,
Acsl5, IFNA17, Prr15, Cript, Sgms1, Klhl13, Cyria, Mfap3, Xylt2, Pqbp1, Acvr1c, Fhip2b, SLC2A14, Fut1, Ccdc88a, Cpa6, Pxmp4, Opn5, Sncb, Fastkd2, Rnf157, Dnai4, Ehd1, Klhl31, Impact,
Ddah1, Pi4k2a, Clip1, Enah, Chka, Tnrc6b, Sec62, Phf2, Yod1, Ano5, Kbtbd12, Nipa1, Nfya, Peli2, Cfap161, Fam120b, Relt, St3gal1, Mccc2, Tbc1d8b, Ercc8, Tmem132d, Laptm4b, Il16, Rs1,
Vav3, Gpr107, Ints6, Rnf152, Ccnj, Srrm4, Nova1, Ctdsp2, Dpysl3, Trp53inp2, Bnc2, Scn5a, Dclk3, Lmtk2, Gpt2, Cnga3, Hmox1, Rock1, Cd96, Lratd2, Ksr1, Sgtb, Pcyt1b, Epb41l4b, Carf,
Lingo4, Bcl7a, Fas, Adar, LINC01565, Dlg2, Nav2, Foxp3, Nkapl, Larp1b, Ddx17, Rxfp2, Fam43a, Rtl6, Plekhg2, Cpped1, Nfasc, Phactr2, Hsdl1, Gigyf1, KIAA0391, Ypel2, Rap2b, Rdh12, Baz2b,
Syt6, Pik3cg, Cd84, Prpf31, Vcpip1, Trps1, Ube2z, Eif5b, C1ORF52, Nf2, Sec63, Ing4, ISOC2, KIAA0355, Muc20, Adcy9, Ddhd1, Kbtbd13, Arhgap42, Rgs4, Meox2, Ccdc88c, Kat6b, Ppp1r14c, Atg2b,
Tmem181a, Scgb1c1, Cd3e, C5ORF22, App, Clhc1, Gstm3, Nr2e3, Fbxo41, Get4, Nkd1, Gcc2, Bend2, Tax1bp3, Dzip1l, Wdr44, Spty2d1, Gabre, Lpgat1, D5Ertd579e, Kbtbd8, Lamp5, Hmgcs2, Ss18l1, Nsmf,
Dennd4b, Lin7a, C9ORF57, Rps6ka3, Dcc, C1qtnf2, Pip4k2c, Rbm27, Mark2, Ucn2, Npnt, Il6ra, Mdm4, Sapcd2, Cenpn, Sox6, Nkain1, Cntn2, Bmpr1b, TPTE2, Xpo7, Scn9a, Tead1, Gzf1, Desi2,
Fbxo33, Traf3ip3, Afg2a, Fancg, Ildr2, Rnf150, Nol10, St6gal2, Dkk2, Tmem164, Dpysl5, Spata6, Matn2, Serinc1, Tmem52b, Gab2, Megf9, Crls1, Tmem125, Psip1, Cntn3, Hspa12a, Insl6, Nup50, Rdx,
Cables1, Cd274, Cdkn1c, Kif21b, Sbds, Clint1, Pkia, D130043K22Rik, Brpf3, Rasef, Ptprf, Hgf, Secisbp2l, Gtf3c1, Trim14, Arhgap26, Kcnq3, Golga3, Fyco1, Rufy3, Usp37, Uvrag, ZNF621, Tstd2, Dnhd1, Ifitm10,
Dtna, Nup188, Trak1, Sufu, Krt40, Zfp24, Slc25a23, Kmt2c, Ankle2, Mctp2, Bclaf3, Atp1b4, Cyb5r3, Stk35, Abtb3, Slc24a2, Jph2, Nme9, Senp2, Adamtsl3, Cds2, Heatr1, Selenoi, C11ORF49, Slc25a18,
Fzd10, Cenpa, Rnf38, Fgg, Il22, Dnajc27, Gch1, Gng10, Pafah1b1, Wdr81, Tpr, Etv3l, Slc8a1, Rnf170, Pno1, Zswim2, CCL18, Rictor, Pdik1l, Ca10, Itpripl2, Dnal1, Dusp16, Folr2, Ssh1,
Vps13a, Cd44, Mcoln2, Wdr5, Tnks2, Zscan22, Pdlim3, Csf2rb, Syt10, C16ORF71, Lpp, Elac1, Rbbp4, Per2, Ngdn, Kctd15, Mapt, Wdfy3, Rimbp2, Arsb, Trim33, Marchf8, Smad9, Syt11, Pld1,
Wnt4, Kcna5, Gon4l, Gng4, Shisa6, Ube2g2, KIAA0930, Acap3, Ggt7, Gprc5c, Ak5, Pin4, Zfp641, Idh1, Mecr, Ddx31, Uba5, Eps8, Apaf1, Atxn2l, Gpr173, Asb1, KIAA1147, Klkb1, Ube2q2,
Abi2, Ywhab, Ankrd44, Mboat7, ZNF793, Lhx1, Echdc3, Pde1a, Fbxl5, Aak1, Dclk2, Arhgef10, Tmem94, Smarcb1, Cacng7, Wipf2, Crhr2, Gspt1, Ppil6, Niban1, MSANTD3-TMEFF1, Kif3b, Ube2w, Fis1, Mettl16,
Snap25, Gpx1, Klhl23, Setdb2, Cdk6, Mylk4, Asb14, Masp1, Sema3g, Ap1g1, Fgd2, Lmo3, AW554918, Pou4f1, Trim13, Cyb5r2, Iffo2, Trarg1, Rab22a, Rcan2, Atp7a, Rbm7, Rngtt, Cyth3, Cdk19,
Gabpa, Trat1, Slc6a4, C2ORF42, Styx, Myo1c, Eif5a, Gjb4, Rhog, Rorb, Erf, Tubgcp5, Tgfb2, Erc2, Tom1l2, Gnb5, Dcaf12l1, Gpr39, Shox2, Minar1, Cttnbp2nl, Kcnj5, Arsi, Zfp672, Padi1,
Pgrmc1, Il20ra, Bmp7, Adamts16, C3ORF14, Phf24, Ppm1l, Kcnc1, Esr1, Epha4, Rimklb, Clasp2, Rab11fip2, Uba6, Mul1, Slamf6, Fut9, Nelfb, Cdx2, Mesd, Siah2, Prune1, Oma1, Slc16a14, Mecp2,
Lin9, Hdac9, Cacna1e, Snx5, Krit1, Satb2, Slc25a1, Msl1, Actb, Cdcp1, Ophn1, Fnip2, Adgrd1, Aebp2, Gpcpd1, Dclk1, Gramd1c, Pikfyve, Itgb3, Lrrc59, Brf2, Gria2, Slc1a7, Irs1, Wwtr1,
Fscb, Vwa1, Cryaa, Cacng4, Rassf7, Hnrnpa2b1, Gjc1, Tmem260, Adck1, Hip1r, Apln, Tent4a, Kcnmb4, Kcnj14, Nufip2, Nacc1, Ric3, Avpr1a, Usp38, Cog5, Traf7, Fgl2, Prkaa2, Mpzl1, Clxn,
Pakap, Arhgef25, Ube2i, Mnt, Trp53inp1, Atr, Dhx57, Exoc5, Bdnf, Sephs1, Rab32, Pkp1, Traf3, Keap1, Brwd1, Mybbp1a, Ubr1, Bdkrb2, Reep1, Frmd6, Sohlh2, Clk4, Wfikkn2, Fstl4, SERPINA1,
C16ORF82, Trim62, Armcx3, Tmem185b, Pde2a, Mprip, Vps4b, Pigk, Isca2, Tmem221, Fmo5, Pabpc4l, Umodl1, Ninj1, Klk10, Eif4ebp2, Hnf4g, Unc13c, Gng12, Hoxa3, Rragd, Kdsr, Mllt3, Ssr3, Parp8,
Sh3rf3, Brwd3, Cyp4v3, Lmo4, Slc47a2, Lrrc55, Gabrb2, Fut4, Atp6v0a2, Snrk, Pde7a, Otud1, Ccdc50, Rcn1, Cds1, Fgf2, Syncrip, Tmem123, Gprin3, Tbc1d9b, Rgs12, Zeb2, Zfp800, Tspan4, Rab8b,
Synrg, Ywhaz, Xpnpep3, Ssr1, Kctd16, Atp6v0e2, Pde11a, Rhbdd1, Smad5, Krtap4-1, Zdhhc5, Uhmk1, Per3, Ppp2r2c, ZNF747, Itm2b, Crp, Fktn, Fnbp1, Cys1, Mbnl3, Snn, Sh3bp4, Arhgap31, Stard4,
Oc90, Nrip1, Pdk3, Lrp12, Amotl1, Bcas3, Ptprn, Prkab2, Amigo2, Onecut2, Rtn4rl1, Tbx4, Sphkap, Gas7, Tmcc2, Grhl1, Klk4, Tmem154, Eif4b, Itgb8, Plxna2, Fzd4, L2hgdh, Gna12, Cplx1,
Gli2, Cables2, Iqgap3, Ncaph, Kif1a, Nell1, Fam120c, Emp2, Tmod3, Cnnm3, Cbl, Hkdc1, Efcab14, Smim15, Fxn, Psmf1, Scn7a, Clcn5, C2cd2l, Lmo7, Camk4, Pkn2, Clba1, Nemp2, Lin28b,
Zfand5, Nherf2, Zmym3, Stom, Napb, Igf2bp3, Ccnyl1, Slc1a4, Zfp592, Ddx6, Tnfrsf1b, Ctla4, Six1, Bach2, Slc2a3, Trmt9b, Ripk1, P4ha1, Zscan30, Gmnc, Stk10, Trim9, Tmc8, Sgsm1, Epb41l5,
Gpnmb, Ubl3, Rab10, Tmem127, Cep112, C1ORF226, Sdk2, Prim1, Hbegf, Ganc, C7ORF65, Scamp1, Gna13, Map6d1, Lyrm2, Tenm4, Wdr26, Nek11, Dnajb2, Peg3, Rad23b, Trim68, Far1, Atp8a1, Ctnna2,
Ptchd1, Rps6kb1, Lpin1, Zfp1, Gpbar1, Gstm2, Grin2a, Snx21, St8sia2, KLK2, Scfd2, Itgb5, Gskip, Wwp2, Spred1, Lepr, Atp6v0d1, Ufd1, Cdc42ep4, Dennd2d, Ssna1, Gpr22, Pnpla8, Hs6st3, Wiz,
Epas1, Hlf, Slc38a4, Gprc5b, Scmh1, Epb41l4a, Rab36, Mturn, ZNF292, Bpnt2, Clmn, Ptprd, Elac2, Ints14, Gstm1, Cpsf6, Six6, Ube2j1, Mms22l, Slc12a8, Fstl1, Nwd2, Rnf5, Prrg1, Slc1a5, Ids,
Ppara, Il17rd, Scn3a, Kif5c, Ankfy1, Hoxc11, Nefl, Sack1h, Zfp263, Srrt, Olfm1, Hrh4, Dsg3, Zfp740, Nol3, Arc, Erbb4, Cox15, Rsbn1, Hira, Mfap3l, Ttyh2, Ptges3, Adgra2, St8sia1, Nrxn1,
Wdr72, Cap2, Kbtbd7, Plekhh2, Tdrkh, Mrgprx2, Muc13, Ogdh, Vopp1, Slc25a42, Mxi1, Senp1, Vangl2, Desi1, Higd1a, Jarid2, Ntsr1, Smad2, Enkur, Dicer1, Sp2, Angptl2, Ppp1r16b, Pacsin1, Cdc14a,
Erlin1, Ctxn2, Pctp, Itgb2, Jam3, Tprg1, C5ORF63, Tbc1d2b, Peak1, Gstm5, Tmod2, Casz1, Rnf149, Elovl5, Atpsckmt, Nptx2, Erap1, Cxcr1, Gtf2i, Phlda1, ZNF80, Cbx7, Steap2, LINC00598, Uba3,
Zdhhc17, Ssc4d, Cyb5d1, Cluh, Sstr5, Ap2b1, Gca, Arhgap12, Fgd1, Raph1, Dpy19l3, Socs4, Erc1, Prpf40a, Speg, Syndig1, Syt2, Gria4, Synj1, Tnni3k, Krt222, Pdzd4, Adamts17, Cdhr3, Prkch,
ZNF780A, Cadps2, Nudt17, Vsir, Taok1, Ccer1, Mllt1, Cep57, Plcxd3, Capn6, Gabrp, Ptgfrn, Zdhhc21, Zdhhc3, Cemip, Arhgef18, Zc3h7b, Syt14, Scai, Slitrk4, Hpgd, Gnptg, PLAC4, Prpf19, Trim55,
CXORF56, Xrn1, Rnf169, Tmtc2, Lratd1, Gsg1l, C11ORF57, Kcnj11, Creb1, Tmem65, Vsig10l, Eya3, C5ORF64, Fign, Lhfpl3, Cnot1, Ptcd3, Slc36a1, Usp49, Pabpc1l2b, Sema5a, Slc26a4, Smpd3, Usp46, Atp7b,
Mmgt1, Upb1, Foxo1, Slc22a20, Ylpm1, Cyb5rl, Mob1b, HLA-DOA, Ptprz1, Ppp4c, Morf4l1, Gja3, Draxin, Tfam, Il36b, Kcng4, Samd13, Pik3r3, Zbtb38, Pim2, Iyd, Srgap2, Cspp1, F2r, Csmd1,
Dscaml1, Nfs1, Fkbp1a, Slc1a2, Cetn2, Rfwd3, Atxn1, Tusc3, Plxna1, Ccn3, Bltp3b, Katnal1, Stk38l, Tlk1, Zbtb10, Plxdc2, Ldlrad3, Shtn1, Mmp13, Glyatl3, Dtx3l, Mob3c, Cbx5, SNHG28, Nat8l, Tab3,
Dynlt3, Arhgef12, Tomm20, Map3k3, Adamts14, Htr7, Anks1b, Pex26, Dsg2, Cdc42, C14ORF93, Jph3, H2ap, Pcyt2, Lypd6, Ldlrap1, Lrp6, Hspa13, Stat5b, Kif3a, Rffl, Ubxn7, Coq10a, Tns3, Septin8,
Luzp1, Aass, Dipk1c, Vmac, Cald1, Vwa3a, Setx, Pbx1, Rpp30, Dpp6, Cbx6, Dcakd, Hmgn2-ps1, Dido1, Igf1r, Bmp3, Mlxip, Gdap1, USP6, Rab43, Adcyap1r1, Usp53, Lrrc8b, Mib1, Dlg5,
Zfp74, Cxcl12, Actn1, Cln5, Rnf44, Tmem151b, Msantd4, Tdrd6, Dusp4, Btbd7, Hsp90aa1, Tmcc1, Alg10, Pou2af1, Zfp532, ZNF606, A1cf, Tmem201, Gpr3, Mbd2, Col4a4, Rgs18, Ap1s2, Clcn7, AU040320,
Chic1, Nfib, L3mbtl3, Wdfy1, Kbtbd11, Tkfc, Gpr137c, Arid2, Psmb2, Cfap73, C2cd2, Sema3c, Pdpr, Pdk4, Hipk2, Gatc, Dync1li2, Naif1, Camsap1, Cd248, Sertad2, Cacna1h, Fam170b, Nacc2, Atp2b3,
Zbtb5, Vamp1, Kl, Dnajb14, Ca12, Ank2, Atp5pf, Dbnl, Tnmd, Unc80, Mysm1, Rhbdl3, Dock3, Bmpr2, Mlph, Gbp2, Fshr, Cdc42ep2, Tgfa, Qrfpr, Creb3, Ttll3, Zkscan8, Cdk2ap2, Reps2,
Pgr, Zfp652, Epha5, Ndufaf4, Psmd7, Kcmf1, Kif14, Pla2g4a, Scrn1, Plekha7, Rprd2, Slc12a3, Pop7, Rabgap1, Nav3, Sh3tc2, C6ORF222, Zfp746, Lrrc31, Ccnd2, Nav1, Foxc1, Nalf2, Fmnl3, Daw1,
Kitl, Khdrbs1, Sema3d, Chchd7, Tfap2b, Asph, Sarm1, Sema4d, Fmnl2, Espnl, Rnf40, Dapp1, Chga, Spata19, Cldn9, Polr1f, Ppp6c, Tifa, Syngr3, Fndc3a, Tmem170b, Sec24a, Tysnd1, Iglon5, Gpm6b,
Efcab3, Dvl3, Itih5, Ksr2, Iqgap1, Mcat, C5ORF51, Tpte, Snx31, Ubr2, Flywch1, Fuom, Mblac1, Gatm, Plxna4, Orai1, Itfg2, Tbc1d20, Atxn10, Exoc3l4, Tmem74, Dpm2, Has3, Crat, Apobec4,
Cep83, Txnrd1, Dpp10, Tfcp2l1, Polh, Usp24, Nipsnap1, Crppa, Itsn2, Josd1, Nedd4, Cadps, Sgk3, Pnisr, Hhex, Arl4c, Zfyve16, Klhl2, Tspan9, Fam133b, Rspo4, Septin9, Pcdh7, Prkca, Cntnap2,
Ccnk, Sfrp1, Sorbs1, Rab37, Fam53b, Cmtr2, Lgals3bp, Elmo2, Kcnj9, Col19a1, Pabpc1l2a, Frmd7, Spred2, Neurod1, Eeig2, Ucp3, Phkb, Kif21a, Ablim3, Cul3, Gypa, Kcna6, Pcf11, Zfp423, Nsdhl,
Nuak1, Dpysl4, Rspo1, Zfp90, Sesn1, Map1b, Ctcfl, Uchl5, Sbf2, Hycc2, Zfp106, Rab30, Ddx60, Cers6, Shisa7, Myot, Gpr26, Tmem229b, Mtmr9, Rcor1, Tesmin, Ehhadh, Tmeff1, Ehf, Spsb1,
Sntb2, Ubfd1, DHRS12, Coa5, Clstn2, Ihh, Syt1, Thrb, Mcfd2, Grb2, Stam2, Sidt1, Dcp1a, Ccdc68, Gsk3b, Bcl9l, Nt5c2, Sfxn3, Gpr37l1, ZNF3, Cfap97, Lgalsl, Slc25a53, Ogn, Nkx3-2,
Tlcd5, POC1B-GALNT4, Atp8b4, Ano9, Tmem63a, Cdh2, E2f7, Rsrc2, Pde5a, Lamc1, Pitpnb, Cyb5b, Myo5a, Mpp2, Nme6, Foxp2, Gpr180, Or13a1, Eva1a, Tusc1, Pkd2, Ptger3, Btbd3, Mertk, ZNF780B,
Prdm2, Kmt5b, Cntn5, Tnfaip2, Jcad, Slc41a1, Anln, Aadat, Lpar5, Rph3a, Ube2ql1, Cd55, Lox, TP63, Shroom2, Crebl2, Pla2g4d, Hunk, Nr2c1, Fam217b, Cpt1a, Pcbp2, Slc5a3, Asxl2, Enoph1,
Samd10, Lcor, Rab14, Col9a3, Dda1, Stc2, Fads2, Rapgef6, Pdcd2, Msl3, Stx17, TRIM6-TRIM34, Trem1, Negr1, Maf, Hcn4, Rtn3, Pappa2, Tns4, Jph1, Naa60, Arcn1, Galnt4, Agmat, Bmf,
Huwe1, Smc1a, Cplx4, Ager, Pgp, Arhgef15, Adamts6, Appbp2, Adora1, Srek1ip1, Wscd1, Calu, Prdm1, Kpna6, Sox2, Cep85, Cd53, E2f1, Zbtb43, Tnpo1, Map2, Msrb2, Cyp2u1, Rab27a, Nrxn3,
Abhd17c, C9ORF85, Fam241a, Nsd3, Grip2, Paip2b, Crkl, Them6, Selenoo, Uck2, St8sia3, Ammecr1, Ctsz, Lrfn5, Spag11b, Camsap2, Ndufc2, Ifnar1, Fos, Cabp5, R3hcc1l, Hsf5, Ptchd4, Tia1, Vps37a,
N4bp1, E2f3, Ap3d1, Parva, Susd4, B3galnt2, Kcnn3, Arl6ip1, Ppm1e, Gpx8, Caprin1, Proser2, Sostdc1, Tox3, Rab3gap2, Slco4c1, Mycbp, Appl1, Pcdh17, Dnajc13, Plekha6, Zfp568, Ctdspl2, Sgip1, Sf3a1,
Spock2, Plac8, Nr5a2, Pnpla5, Dlg3, Nktr, Mthfsd, Sumo3, Amer1, Atp6v1g2, Rnf139, Ptpn7, Hic2, S1pr3, Rundc3b, Erp44, Osbpl8, Dnajc3, Mapkapk2, Pdp2, Med12l, Prrc2b, Prickle1, Shisa9, Eaf1,
Kpna4, Cldn22, Fam91a1, Mdga1, Rgs17, Pde10a, Tsn, Mmd, Fut8, Csrp1, Sertm1, Pla2g4c, Zfx, Pirt, Fgf9, Inka2, Drd2, Atrnl1, Fkbp9, Celf2, Dcun1d2, Eif4e3, Gpatch1, Sftpb, Gse1,
Cdk14, Cux1, Retreg3, Grb10, Uggt1, Ahcyl2, Tnfaip1, Frem1, Zfp865, Ttf2, Zpbp2, Hey2, Arl15, Rrp15, Dlgap2, Mlh3, Myo1d, Taf2, Pkp2, Wdr33, Tbc1d12, Rbm47, Nfat5, Cdon, Tnfsf15,
Ankrd6, Msrb3, Col3a1, Abat, Ptch1, Man1a, Tmem63c, Adamts18, Diras2, Tnfsf9, Igfbp7, Abl2, Gria1, Thsd4, Gid8, ARPC4-TTLL3, Hycc1, Tnfrsf19, Rora, Slc25a15, Caln1, Fto, Dnajc5, Fn1, Ibtk,
Bace1, Ccl20, Gm13377, Ccnd1, Znhit2, N4bp3, Hcfc2, Ctse, Cldn19, Tmem41a, Fmo2, Capza1, Sin3b, Piwil1, Txlna, Snap29, Rnf39, Msi2, Ldha, Hivep3, Amot, Pop5, Gpr143, Mlkl, Cbx1,
Airim, Slc25a36, PCDH11Y, Me1, Tcf12, Hs6st2, Rp9, Ythdf3, Itgb1, Prr14l, Lrrc1, Mchr1, Ambra1, Mak16, Atp8a2, Bahd1, Gad1, Klhl3, Unc13b, Sdc3, Sec14l2, Rfx4, Lifr, Tbl1xr1, Gpr153, ZNF483,
Trhde, Ube2h, Aqp7, Serpinb8, Prrx1, Ptafr, C8ORF44-SGK3, Zfp821, Stt3a, Fbxo32, Casp3, Cd59a, Kcnma1, Tial1, Zfp664, Aff2, Sell, Flrt2, Ptprt, Mme, Tmem47, Tgm2, Ebf1, Ric8b, Zc3h12c,
Opalin, Trim34a, Slco3a1, Kcnq5, Dele1, Gabrg2, Efcc1, Sh3bp2, Pcgf5, Hdac4, Vangl1, Myo19, Dcun1d1, Cdc42bpa, Aff3, Serpini1, Ptprg, Strip2, Stk38, Slc16a7, RBM23, Zeb1, Dynlrb2, Hapln1, Cadm1,
Gfra1, Mcm6, Fli1, Mrps25, Tbc1d14, Itch, Glce, Il24, Magea5, Nr3c1, Phf21a, Tmc5, Pde4d, Rps6ka6, Bcl2, Npas3, Dusp3, Tshz3, Kcns3, Rassf2, Ubr7, Sdhc, Foxj2, Rpap3, Hapln4,
C1qtnf6, Eid2b, Dock5, Arrb1, Ist1, C17ORF78, Elovl7, Slco1c1, Agps, P2ry10, Glra3, Glis3, Helz, Adamts3, Wasf2, Il6st, Kcnip4, Fermt2, Akt3, Naa38, Golph3l, Tmem237, Lmx1b, Arhgef7, Slc22a5,
Atg2a, Fam135a, Cadm3, Alg6, Tmc7, Usp47, Fkbp5, Fbxo28, Trp53rkb, Cert1, Slc24a4, Dcx, Alkbh1, Syt4, Lrrc14, Crispld2, Ddx19a, Cisd1, Ston1, Kdm3b, Gpsm1, Recql5, Chordc1, Mapk1, Zfp654,
C1ORF21, Pcdh20, Scarb2, Sorcs1, Ppfibp2, Cntn6, Kctd4, CYP2B6, Plch1, Sdr16c5, Eda2r, Btla, Hpse, Prr29, Flvcr1, Setd1b, Lpl, Rab9b, Zdhhc15, Als2, Cep162, Mat2a, Wipf1, Rhbdl2, Bicral,
Atg5, Pole3, St3gal3, Ino80d, Exoc7, Qki, Dbh, Asphd2, Hecw1, Klhl29, Epha3, Smap2, Tmprss13, Smarce1, Plagl2, Mier3, Poglut3, Taf5l, C7ORF71, Ptp4a1, Vash1, Slc25a25, Tgfbr2, Synpo2, Macrod2,
Lnx1, Kcnj13, CYP4F22, Ncoa7, Ccnf, Itga5, Bahcc1, Zfp704, Ccnd3, Adgre5, Zc2hc1a, Lmln, Il1rap, Asb9, Zfp618, Syt15, Iapp, Sacm1l
